Disease: alexia
Species: Homo sapiens
Database: Rat Genome Database disease ontology annotations
Description: An agnosia that is a loss of the ability to recognize text.
Identifier: DOID:13417
Synonyms: acquired alexia; acquired dyslexia; acquired global dyslexia; acquired reading disabilities; Acquired Reading Disability; acquired spelling dyslexia
Parent terms: is a cognitive disorder; is a agnosia; is a dyslexia
Evidence codes: IAGP association of genotype and phenotype

Genes annotated directly (1):
- KCNH1 (potassium voltage-gated channel subfamily H member 1): IAGP from ClinVar PMID:25741868
